# Guanosine triphosphate (HMDB01273)

Organism: Homo sapiens
Source: Enrichr library HMDB Metabolites
Set type: enzymes and proteins linked to a metabolite
Resource: http://www.hmdb.ca/downloads

Genes (460):
SYTL1, EFTUD2, MOCS1, GNG4, SOS2, GFM1, RRAGA, KIAA2016, GNAI1, NPR2, CYTH2, TRIO, STXBP1, ARHGEF2, ENTPD2, POLR2A, NOL8, EXOC7, SUCLG1, TUBA4A, IRGC, DOCK3, UCKL1, DKFZP434E248, TBCD,
RANBP2, DOCK7, GSPT1, GBP1, PARD6B, GBP2, NOLC1, RALGDS, ARL4C, GMPPA, XPO7, KPNB1, RHPN2, TUBB1, RAP2A, GMPS, NUDT2, SEC31A, ADCY2, RAC2, RALBP1, RUFY1, TUBA3C, TUBB4A, RIN1,
RHOD, GNB4, IPO13, GBP6, GDI2, GTPBP4, ACSM6, TNPO1, KPNA6, GIMAP7, NME2, NME1, PARD3, MADD, POLR1E, ARF5, MTG1, RIN3, FPGT, NKIRAS1, KALRN, GNG8, PDCL, KIF20A, PAK3,
RIT1, EEFSEC, OLA1, GIMAP8, ARL5B, EIF2A, ARHGDIA, RAB3GAP2, IPO11, DRG1, RGL3, BAIAP2, EIF2S3, ARFGAP3, TUBB3, EEF1A2, DOCK5, DIRAS2, ARHGEF26, RHOF, TUBA3E, AGAP1, RERG, ERC1, GNL3L,
GUCY2C, RHEB, ABR, RHOA, NEK9, EEF1D, GNL1, RP2, HERC1, TUBB8, FGD2, DOCK1, RASD2, PARD6A, ADCY4, WDR44, ARF4, GUCY1A2, DRG2, SYTL2, RIT2, POLR3G, TUBA8, SUCLA2, CDC42BPA,
UCK2, ETF1, GFM2, PAK4, RANBP3, RAP2B, NPR1, NME6, SH3RF1, NXT1, GTPBP6, TUBB6, AK5, STAU2, MCF2, RAB1B, ARL17B, RANBP9, CDC42BPG, DOCK8, KPNA4, EHD2, RIMS1, KPNA2, COPB1,
RERGL, IQSEC1, KPNA3, MTG2, EIF5B, POLR3D, RNGTT, ARF6, COPA, RAPGEF5, FGD3, TUBA1B, NIN, ARL2BP, IPO7, GGA1, GTPBP1, TUBA1C, ENTPD3, ADSS2, ARFGEF2, SYTL5, RTKN, RAN, CDC42SE2,
FNBP1, GNG10, DOCK6, TUBB2A, POLR1C, PREX2, GNAS, ARFGAP2, PAK2, FBXO8, RANBP1, GUCY1A1, EFL1, RRAGB, EIF5, GNB1, ADCY1, RAB11FIP4, GOLGA2, ENTPD1, CSE1L, RAB11FIP2, GUF1, BCR, ADCY8,
RASGRP1, TSFM, ACSM1, SRPRA, RIC8B, GUCY2D, ASAP2, CDC42EP2, POLRMT, COPG2, RAP1A, ARHGDIB, GGA2, RPH3AL, AGAP2, RRAGD, DOCK9, GNG2, SEC16A, EIF2B2, FGD4, RND1, RRAS2, GAPVD1, ROCK1,
ARHGAP21, SCAP, POLR3GL, GNG7, RABEPK, RASSF2, IPO4, POLR1D, GIMAP1, BLZF1, LRRK2, FGD1, NRAS, GGA3, RASIP1, POLR2B, CYFIP1, TUBB, RAB5B, EIF2S2, SAR1A, GUCY1B1, DNM1L, ENPP1, GTPBP10,
RABEP2, MFN2, ENTPD8, EEF2, CDC42EP1, EXOC8, ARF1, DNM2, COPZ1, CANT1, GNL3LP1, SBDS, RHPN1, TUBB2B, RAB15, PICK1, CDC42, GIMAP4, XPO1, RGL2, ERAL1, XPO4, RAB11FIP5, POLR3A, CDC42EP5,
GTPBP3, GBP3, RASGRF2, MCF2L, RBSN, ARFGEF1, ADCY9, DIAPH3, GUCY1B2, DIAPH1, RAC3, TUBA1A, TRIP10, KPNA1, GIMAP6, RIMS2, ADCY5, GNG13, GNB5, SPRY4, GCHFR, SPAG1, DOCK2, ITPA, IPO8,
HRAS, PI4K2B, ARHGDIG, RRAGC, ROCK2, TUBB7P, GDI1, TUFM, GTPBP2, RND3, DOCK4, IQGAP1, CDC42BPB, POLR1B, RCC1, EIF2S1, RASGRP2, MFN1, GULP1, MTIF2, GNL2, POLR1A, GNB3, TUBB4B, CYTH3,
SOS1, EEF1B2, SUCLG2, DENND5A, KRAS, RHOQ, NKIRAS2, EIF2B5, RAPGEF4, GNG11, FGD5, NME7, ACAP1, VAV3, CYTH4, RASEF, DAAM1, PKLR, RABEP1, PARD6G, ARFIP1, LRRK1, SEPTIN10, RIN2, PABPN1,
COPE, OPHN1, IPO9, ARF3, EXOC2, GSPT2, EIF2B4, RHOU, HBS1L, GLUD1, RABGEF1, POLR3H, PKM, GBF1, DOCK10, NME4, ARCN1, GOLGA5, OAS3, PHAX, PCK2, DIAPH2, XPOT, RAB1A, EIF2B3,
GIMAP2, MLPH, POLR1H, PLXNB1, PAK6, DKFZP686D10173, DNM1, ENTPD7, RHOT1, FGD6, DNM3, COPG1, SYTL3, CTPS1, CIT, ADCY6, RAB3GAP1, ADSS1, GNG5, PAK5, CDC42EP4, UCK1, PAK1, EEF1A1, RGPD8,
TPPP, GCH1, FNBP1L, ARFGAP1, IPO5, RAC1, ADCY7, PDC, NET1, PREX1, PLCE1, CDC42EP3, EEA1, GNGT1, RASSF4, TIAM1, DOCK11, CDC42SE1, ADCY3, EIF2B1, RBM4, GNL3, SRY, GNB2, TUBAL3,
MAPKAP1, SERGEF, MYRIP, XPO5, ENTPD4, ERAS, PCK1, RANBP17, COPB2, RHEBL1, GNGT2, GNG3, GIMAP5, GUCY2F, PLD1, SRP54, DIRAS1, CYTH1, CCPG1, RHOJ, TNPO2, RASGRP4, RAB5A, GNG12, HHAT,
POLR3K, GMPPB, RASGRF1, RANGRF, RIC8A, REM2, RAP1GDS1, ARFIP2, KPNA5, GBP4
